Organism: Macaca mulatta
Source: Gene Ontology annotations
Aspect: biological process
Evidence codes: IBA biological aspect of ancestor; IEA electronic annotation; ISS sequence or structural similarity

Genes annotated directly (4):
- GLMN (glomulin, FKBP associated protein): involved in, IBA; IEA
- RAMP2 (receptor activity modifying protein 2): involved in, IEA; ISS
- ENG (endoglin): involved in, IEA; IBA
- CCM2 (CCM2 scaffold protein): involved in, IEA; IBA

Genes annotated directly: involved in, IEA (12):
APLNR, PAXIP1, TGFBR2, CUL7, ITGB8, GDF2, ADM, NPR2, HAS2, ACKR3, F7HJH1, TGFB1

Genes annotated directly: involved in, IBA (6):
NRP1 SOX17 SOX18 CRIPTO EGFL7 CFC1

Further genes annotated to more specific terms (3):
- NOTCH1 (notch receptor 1)
- PDGFRB (platelet derived growth factor receptor beta)
- SPRED1 (sprouty related EVH1 domain containing 1)

GO term: vasculogenesis
The differentiation of endothelial cells from progenitor cells during blood vessel development, and the de novo formation of blood vessels and tubes.
Identifier: GO:0001570
Synonyms: vascular morphogenesis
Parent terms: is a cell differentiation; part of blood vessel morphogenesis
Child terms with annotated genes: central nervous system vasculogenesis (1); cell migration involved in vasculogenesis (1); vasculogenesis involved in coronary vascular morphogenesis (2)
